ANKRD13B (Homo sapiens): relations recorded in MSigDB transcription factor motif sets

ANKRD13B has its expression controlled by FOXA1; FOXN1; GTF3A; LEF1; LMO2; MAZ; MYC; MYOD1; PAX4; SP1; TCF3; TFCP2; TP53; ZEB1; ZIC2; ZIC3.